nicotinamide riboside biosynthetic process
Saccharomyces cerevisiae S288C, Gene Ontology annotations

The chemical reactions and pathways resulting in the formation of nicotinamide riboside, the product of the formation of a glycosidic bond between ribose and nicotinamide.

Identifier: GO:0071590
Synonyms: N-ribosylnicotinamide biosynthetic process; nicotinamide riboside anabolism; nicotinamide riboside biosynthesis; nicotinamide riboside formation; nicotinamide riboside synthesis
Parent terms: is a nicotinamide riboside metabolic process; is a pyridine nucleoside biosynthetic process
Aspect: biological process
Evidence codes: IGI genetic interaction; IMP mutant phenotype

Genes annotated directly (2):
- ISN1 (IMP 5'-nucleotidase): involved in, IGI with STD1 PMID:19846558; IMP PMID:19846558
- STD1 (Std1p): involved in, IGI with ISN1 PMID:19846558; IMP PMID:19846558
